Organism: Homo sapiens
Source: miEAA, NPInter precursor

microRNAs (7):
hsa-mir-148b, hsa-mir-216b, hsa-mir-411, hsa-mir-194-2, hsa-mir-122, hsa-mir-148a, hsa-mir-451a

microRNA set: ATG12
